GO0007196 adenylate cyclase inhibiting g protein coupled glutamate receptor signaling pathway
Rattus norvegicus, miEAA, miRWalk GO mature

microRNAs (1):
- rno-miR-34a-5p
